Organism: Homo sapiens
Source: Enrichr library BioPlex 2017
Set type: proteins that physically interact with the named protein or belong to its complex
Resource: http://bioplex.hms.harvard.edu/

Genes (25):
- ATR (ATR checkpoint kinase)
- CDS1 (CDP-diacylglycerol synthase 1)
- CHORDC1 (cysteine and histidine rich domain containing 1)
- CIP2A (cellular inhibitor of PP2A)
- COG2 (component of oligomeric golgi complex 2)
- COG3 (component of oligomeric golgi complex 3)
- COG4 (component of oligomeric golgi complex 4)
- COG5 (component of oligomeric golgi complex 5)
- COG6 (component of oligomeric golgi complex 6)
- COG7 (component of oligomeric golgi complex 7)
- COG8 (component of oligomeric golgi complex 8)
- KIF14 (kinesin family member 14)
- MTOR (mechanistic target of rapamycin kinase)
- RAB21 (RAB21, member RAS oncogene family)
- SAAL1 (serum amyloid A like 1)
- STAG2 (STAG2 cohesin complex component)
- THADA (THADA armadillo repeat containing)
- TNPO1 (transportin 1)
- TNPO2 (transportin 2)
- TNPO3 (transportin 3)
- TTI1 (TELO2 interacting protein 1)
- XPO4 (exportin 4)
- XPO5 (exportin 5)
- XPO6 (exportin 6)
- XPO7 (exportin 7)

Gene set: VSIG2
